Organism: Mus musculus
Source: miEAA, miRTarBase mature

microRNAs (12):
mmu-miR-290a-5p mmu-miR-292a-5p mmu-miR-298-5p mmu-miR-3071-5p mmu-miR-3074-2-3p mmu-miR-3087-3p mmu-miR-30e-5p mmu-miR-3110-5p mmu-miR-466l-3p mmu-miR-466q mmu-miR-5125 mmu-miR-709

microRNA set: Homer2
